Phenotype: multicellular organism growth
Species: Danio rerio
Database: ZFIN single-gene phenotypes, by affected structure or process
Description: The increase in size or mass of an entire multicellular organism, as opposed to cell growth.
Identifier: GO:0035264
Parent terms: is a multicellular organismal process; is a developmental growth
Aspect: biological process

Genes whose perturbation gives this phenotype (3):
- mrrf (mitochondrial ribosome recycling factor): (disrupted) mrrf<el639/el639> ZDB-PUB-170715-7
- gh1 (growth hormone 1): (decreased rate) gh1<wp22e1/wp22e1> ZDB-PUB-130322-8
- cga (glycoprotein hormones, alpha polypeptide): (disrupted) WT + MO1-cga ZDB-PUB-080722-6
